HIST2H4B
Homo sapiens, miEAA, miRTarBase mature

microRNAs (39):
- hsa-miR-100-5p
- hsa-miR-17-5p
- hsa-miR-181b-5p
- hsa-miR-18b-3p
- hsa-miR-196a-5p
- hsa-miR-19a-3p
- hsa-miR-19b-3p
- hsa-miR-203b-5p
- hsa-miR-204-5p
- hsa-miR-222-3p
- hsa-miR-23b-3p
- hsa-miR-26b-5p
- hsa-miR-3122
- hsa-miR-320a-3p
- hsa-miR-328-3p
- hsa-miR-331-3p
- hsa-miR-34a-5p
- hsa-miR-3913-5p
- hsa-miR-421
- hsa-miR-450a-1-3p
- hsa-miR-450b-3p
- hsa-miR-4512
- hsa-miR-4713-3p
- hsa-miR-484
- hsa-miR-505-3p
- hsa-miR-5089-5p
- hsa-miR-6075
- hsa-miR-615-3p
- hsa-miR-638
- hsa-miR-6513-5p
- hsa-miR-652-3p
- hsa-miR-6718-5p
- hsa-miR-6728-5p
- hsa-miR-769-3p
- hsa-miR-769-5p
- hsa-miR-887-5p
- hsa-miR-92b-3p
- hsa-miR-93-5p
- hsa-miR-98-5p
